Organism: Homo sapiens
Source: ChEA3 tissue library, brain
Content: genes co-expressed with the factor in samples of this tissue

Co-expressed genes (300):
RP11-361M4.1, SLC25A15P5, RP11-472B18.1, AC136896.2, RP4-799P18.5, MKRN4P, FKBP4P7, GBX1, VCY, VCY1B, RP11-536C10.10, OR5M13P, SCGB2A1, RP11-128A6.3, RP11-384B12.2, FNTAP1, TCF3, EIF4A1, AC098831.4, RP3-359N14.1, ADRM1, FUS, MYL6BP1, YBX1, RPS2P46,
RPS3AP9, LRRC59, RP11-77O7.1, MXD3, B4GALT2, TMEM39B, RP11-33I11.3, SLC25A15P3, FSCN1, IGDCC3, RALY, LMNB2, NME4, HMGA1P8, RP3-323B6.1, TMUB1, MARCKSL1, CFL1, HNRNPUL1, PFN1, RP11-101B14.1, RPSA, H1-10, TMA7, RP5-1174J21.2,
RTL8B, RPL28, IDH2, RPS2P52, DYNC2I2, PRPF31, ART2P, MRPL11, VAX2, RPS2, RPS4XP20, MGAT4B, NME2, AC090498.1, URM1, PPP1R14B, HNRNPM, RPL7A, ZNF593, GNAI2, RP11-77B22.1, RP11-144C15.1, OR4F13P, HAUS4P1, MRGBP,
SERPINH1, PTBP1, LAPTM4B, VCX3B, AC004837.3, RPL19, MLLT1, MLEC, PHB2, IL1A, TXNL4A, SCRIB, RANBP1, NOP53, FBL, RP11-941H19.1, DBN1, RPL23AP42, DTX4, ILF3, CLPTM1L, RPL8, AKT1, TUFM, PRR22,
RPL11, RBM48P1, RPS6P2, NES, RCN1, RP11-259G18.1, HMGN1P30, SMARCD1, ZNF628, LMNB1, AC068287.1, MDK, H3-3A, PABPC1, CDCA4, RPS17, EIF5A, LPCAT1, DHX30, CH507-9B2.5, CDC34, RPL4, KDELR1, RP11-336N8.4, KHSRP,
EIF4G1, MRPS34, RPL27, RP11-29H23.5, SEPTIN9, TRIM28, RP11-137J7.3, POLD1, RP11-864N7.2, SERF2, RRP7A, GZMM, SRM, RP11-9E13.4, RPL35, GANAB, SEC61A1, HMG20B, HNRNPA1P57, PAX7, SEC61B, CENPV, MAGEF1, HOXC8, PSMA7,
IGF2BP1, C2CD4B, RPS23, DCTD, HDGF, PPP4C, MADCAM1, RBM14, ACTR3P2, RPL12P44, RP4-706A16.3, NUTM2E, EEF2, FAU, RPL18A, SRSF9, AC009299.5, TRAF4, C1QBP, B3GALT6, PTMAP2, VARS1, CD276, CALR, RP11-452G18.2,
WIZ, APRT, PRMT1, CNOT12, P4HB, HNRNPAB, PHB2P1, NDUFAF8, CIMIP6, VCP, TUBB6, SOX3, LYPLA2, MCM5, NDUFA6, MPG, PTF1A, RPL24, AC005758.1, TSPAN18, PGD, NUDC, MZT2B, FAM53A, GADD45GIP1,
FGFBP3, FBXO36P1, RGMA, TPM4, ALX1, SNRPC, GNB2, COMMD5, TEDC2, PPDPF, CIB1, RAB40AL, LSM4, RNF225, RPS26, TIMM13, BOC, PSMD3, EIF3CL, FAM86C2P, AGBL5, SURF4, TKT, UQCR11, PLEKHN1,
RPL17P44, VIM, ZNF428, CSNK1G2, RPL6, JPT2, WDR5, SZRD1, AC016739.2, OTUB2, MYCN, DPYSL4, LAGE3, FKBP10, SF3B4, SLC2A4RG, APH1A, LENG1, RPL30, DAZAP1, EIF3F, ALYREF, RP11-314A20.1, IGFBP2, CTB-63M22.1,
LL0XNC01-221F2.2, MTA1, NOL8P1, ATP5F1EP2, SNRPD3, RPS13, RPL36A, SF3A2, HMGN1, RP1-172N19.4, HMGB1P26, RPS2P4, ODC1, FADS2, RPL18, RCOR2, RPL10A, LIG1, ZFAND3, RPS16, CCDC137, DTYMK, RPL36, MAP2K7, NICOL1,
ATAD3A, ZNF219, HNRNPD, RPS5, MTND6P12, MCM4, DHFR, VPS37B, DPH7, RP11-304F15.5, LRRC26, RPL13, MED25, TRIP6, SNRPD1, PTBP1P, NOD1, RP11-598D12.4, CBX1, PDLIM7, RPL38, TRIR, METRN, GATC, SND1

Transcription factor: ZNF837 (zinc finger protein 837)
